# PF-03715455

Organism: Homo sapiens
Source: Harmonizome dataset DGIdb Drug Targets 2026
Set type: drug
Association: protein-drug associations by data aggregation and curation
Measurement: association by data aggregation

Genes (8):
MAPK13, MINK1, MAPK14, CYP2C9, CYP2C19, CYP1A2, CYP2D6, CYP3A4

Link: https://dgidb.org/results?searchType=drug&searchTerms=PF-03715455
